Organism: Homo sapiens
Source: miEAA, miRTarBase mature

microRNAs (34):
hsa-miR-129-5p, hsa-miR-146b-3p, hsa-miR-3157-3p, hsa-miR-3173-5p, hsa-miR-3187-3p, hsa-miR-339-5p, hsa-miR-3663-5p, hsa-miR-3672, hsa-miR-371a-5p, hsa-miR-371b-5p, hsa-miR-372-5p, hsa-miR-373-5p, hsa-miR-431-5p, hsa-miR-4435, hsa-miR-4524a-3p, hsa-miR-4701-5p, hsa-miR-4755-3p, hsa-miR-4781-3p, hsa-miR-4797-5p, hsa-miR-5007-5p, hsa-miR-548s, hsa-miR-581, hsa-miR-588, hsa-miR-6078, hsa-miR-6131,
hsa-miR-616-5p, hsa-miR-6799-3p, hsa-miR-6843-3p, hsa-miR-6848-3p, hsa-miR-6864-3p, hsa-miR-7976, hsa-miR-8055, hsa-miR-874-3p, hsa-miR-924

microRNA set: ZNF285
